PMC6744561-41467 2019 12125 MOESM7 ESM.xlsx-Normal 435 TCF7 Rep1 Sorted pea-Gene Name TCF7
Homo sapiens, Enrichr library Rummagene transcription factors

Study: PMC6744561
Set type: gene sets mined from supplementary tables of open-access papers
Resource: https://rummagene.com/

Genes (112):
ACVR1C, ALG9, AOPEP, AP3M1, ARID3B, ARNT, ARPP19, ATR, AXIN2, BHLHA9, C2CD4A, CD2BP2, CD7, CDK5R1, CEP63, CKS1B, COL18A1, CRABP2, CTIF, DVL3, DYNC2I2, EDN2, EEF1D, EIF2B4, FAM76B,
FDX1, FEZF2, FOSL2, FOXK1, FOXP1, FZD9, HAUS8, HINT3, HRH1, KDM7A, KLF4, MED1, MICOS10, MINDY2, MLLT6, MSX1, MYCL, MYCLP1, MYO1D, NCF4, NCK1, NCOR2, NELFCD, NKD1, NKX1-1,
NOG, NOTUM, NR4A1, NRBP1, NTMT1, OAZ2, OBP2A, OBP2B, OGDH, PDE4DIP, PDIA4, PDLIM4, PHOSPHO1, PLEKHA8, PLEKHA8P1, PRP4K, PSD3, PSRC1, PTPRG, PYGO1, RAB3D, RBM6, RCC2, SLC25A10, SLC30A1,
SLC3A2, SMIM29, SMPD3, SMURF2, SOX14, SP5, SP8, SPEN, SRCIN1, SRSF1, SSR2, STXBP2, SUPT4H1, TACC1, TCF7, TEAD1, TEX44, TGIF1, TMEM123, TMEM192, TMEM222, TMEM98, TRIM8, TTC8, UQCRH,
UQCRHL, UXT, WNT11, XXYLT1, YAF2, ZBTB38, ZFHX3, ZNF213, ZNF503, ZNF703, ZNF775, ZNRF3
